# HRI-mediated signaling

Organism: Danio rerio
Source: Gene Ontology annotations
Aspect: biological process
Evidence codes: ISS sequence or structural similarity

A series of reactions in which a signal is passed on to downstream proteins within the cell via HRI (also known as EIF2AK1), an intracellular protein kinase that is activated by stress signals, such as heme deficiency, oxidative stress, osmotic shock, mitochondrial dysfunction and heat shock.

Genes annotated directly (2):
- atf4a (activating transcription factor 4a): involved in, ISS
- oma1 (OMA1 zinc metallopeptidase): involved in, ISS

Identifier: GO:0140468
Synonyms: EIF2AK1-mediated signaling
Parent terms: is a integrated stress response signaling
